Organism: Danio rerio
Source: ZFIN single-gene phenotypes, by affected structure or process
Aspect: biological process

Genes whose perturbation gives this phenotype (2):
- jak2a (Janus kinase 2a): (disrupted) la781Tg + MO1-jak2a + MO2-jak2a ZDB-PUB-070625-7; (disrupted) la781Tg + MO2-jak2a ZDB-PUB-070625-7; (disrupted) la781Tg + MO1-jak2a ZDB-PUB-070625-7
- sf3b1 (splicing factor 3b, subunit 1): (disrupted) sf3b1<hi3394aTg/hi3394aTg> ZDB-PUB-160605-2; (disrupted) WT + MO2-sf3b1 ZDB-PUB-160605-2

Further genes annotated to more specific terms (7):
- tnnt2a (troponin T type 2a (cardiac))
- slc48a1b (solute carrier family 48 member 1b)
- hscb (HscB mitochondrial iron-sulfur cluster cochaperone)
- rpl11 (ribosomal protein L11)
- smim1 (small integral membrane protein 1)
- vgll4b (vestigial-like family member 4b)
- gata1a (GATA binding protein 1a)

Phenotype: nucleate erythrocyte differentiation
The process in which a myeloid precursor cell acquires specializes features of an erythrocyte with a nucleus, as found in non-mammalian vertebrates such as birds.
Identifier: GO:0043363
Synonyms: nucleate RBC differentiation; nucleate red blood cell differentiation
Parent terms: is a erythrocyte differentiation
Child terms with annotated genes: nucleate erythrocyte development (7)
